# GO0051932 synaptic transmission gabaergic

Organism: Mus musculus
Source: miEAA, miRWalk GO mature

microRNAs (17):
mmu-let-7b-5p mmu-miR-136-5p mmu-miR-149-5p mmu-miR-15a-5p mmu-miR-17-5p mmu-miR-181a-5p mmu-miR-190a-5p mmu-miR-223-3p mmu-miR-24-3p mmu-miR-30e-5p mmu-miR-324-3p mmu-miR-340-5p mmu-miR-425-5p mmu-miR-541-5p mmu-miR-758-3p mmu-miR-7b-5p mmu-miR-9-5p
